microRNA set: CUCUGUG
Species: Gallus gallus
Database: miEAA, miRBase Seed family mature

microRNAs (1):
- gga-miR-6616-5p
